Organism: Homo sapiens
Source: miEAA, miRPathDB GO Cellular component mature

microRNAs (5):
- hsa-miR-744-5p
- hsa-miR-16-5p
- hsa-miR-3146
- hsa-miR-615-3p
- hsa-miR-1301-3p

microRNA set: organelle inner membrane
